Curated gene-disease associations, DisGeNET
Organism: Homo sapiens

Residual Tumor: CSF2, IL2
Residue on Palate: TBX22
Resistance to Insulin-Like Growth Factor I: IGF1R
Respiration Disorders: GNAS, PDYN, SCGB1A1
Respiratory Distress Syndrome: ABCA3, SFTPB, SFTPC
Respiratory Sounds: GSTP1, IL4
Respiratory Tract Infections: LEPR, RPGR, FBLN5
Restrictive cardiomyopathy: TNNI3
Reticular Dystrophy Of Retinal Pigment Epithelium: RCBTB1
Reticular dysgenesis: AK2
Reticulocytosis: SOD2, PARK7
Reticuloendotheliosis, familial, with eosinophilia: RAG2, RAG1, DCLRE1C
Retinal Cone Dystrophy 3A: PDE6H
Retinal Cone Dystrophy 3B: KCNV2
Retinal Dysplasia: SLBP
Retinal Dystrophy, Early-Onset Severe, Lrat-Related: LRAT
Retinal Neovascularization: CTH, NDP, NF1
Retinal Vein Occlusion: VEGFA, F5, ITGA2
Retinal cone dystrophy 2: GUCY2D
Retinal dystrophy with early macular involvement: DRAM2
Retinal vascular tortuosity: COL4A1
Retinitis: CRH, NDP
Retinitis Pigmentosa 10: IMPDH1
Retinitis Pigmentosa 11: PRPF31
Retinitis Pigmentosa 13: PRPF8
Retinitis Pigmentosa 14: TULP1
Retinitis Pigmentosa 17: CA4
Retinitis Pigmentosa 18: PRPF3
Retinitis Pigmentosa 20: RPE65
Retinitis Pigmentosa 25: EYS
Retinitis Pigmentosa 26: CERKL
Retinitis Pigmentosa 31: TOPORS
Retinitis Pigmentosa 4: RHO
Retinitis Pigmentosa 46: IDH3B
Retinitis Pigmentosa 7: PRPH2, ROM1
Retinitis Pigmentosa, Juvenile, Aipl1-Related: AIPL1
Retinitis Pigmentosa, Juvenile, SPATA7-Related: SPATA7
Retinitis Pigmentosa, X-Linked, And Sinorespiratory Infections, With Or Without Deafness: RPGR
Retinoblastoma: RB1, MDM4, BCOR
Retinol Deficiency: RBP4
